Organism: Mus musculus
Source: Alliance of Genome Resources disease annotations
Evidence codes: IEA electronic annotation

Associated genes (1):
- Ciao1 (cytosolic iron-sulfur protein assembly 1): implicated via orthology, IEA based on CIAO1 (Hsa)

Disease: multiple mitochondrial dysfunctions syndrome 10
A multiple mitochondrial dysfunctions syndrome characterized by proximal and axial muscle weakness, fluctuating creatine kinase elevation, respiratory insufficiency and central nervous symptoms, including learning difficulties and neurobehavioral comorbidities, that has material basis in compound heterozygous mutation in the CIAO1 gene on chromosome 2q11.
Identifier: DOID:0070737
Synonyms: MMDS10
Parent terms: is a autosomal recessive disease; is a multiple mitochondrial dysfunctions syndrome
